Relations of Homo sapiens STAU1 in curated interaction databases, through Pathway Commons (part 2 of 2)

STAU1 interacts with MYO18B (BioGRID) [PMID 30948266]; MYO1C (BioGRID) [PMID 30948266]; MYO1D (BioGRID) [PMID 30948266, 36232890]; MYO1E (BioGRID) [PMID 36232890]; MYO5A (BioGRID/HPRD) [PMID 12147688, 36232890]; MYO6 (BioGRID) [PMID 30948266, 36232890]; MYOF (BioGRID) [PMID 36232890]; N4BP2 (BioGRID) [PMID 29395067]; NAA30 (BioGRID) [PMID 36232890]; NAA40 (BioGRID) [PMID 33916271]; NASP (BioGRID) [PMID 30948266]; NAT10 (BioGRID) [PMID 30948266, 36232890]; NBEAL2 (IntAct) [PMID 29187380]; NBN (BioGRID) [PMID 36232890]; NCAPD3 (BioGRID) [PMID 30948266]; NCAPH (BioGRID) [PMID 30948266, 35271311]; NCBP1 (BIND/IntAct/BioGRID/HPRD) [PMID 15680326, 30948266]; NCKAP1 (BioGRID) [PMID 30948266]; NCL (IntAct/BioGRID/HPRD) [PMID 15121898, 15303970, 23125841, 29395067, 30948266]; NCLN (BioGRID) [PMID 30948266]; NECAP1 (BioGRID) [PMID 36232890]; NECAP2 (BioGRID) [PMID 36232890]; NEIL1 (BioGRID) [PMID 33961781]; NEIL3 (BioGRID) [PMID 35031058]; NELFE (BioGRID) [PMID 36232890].
STAU1 interacts with NEMF (BioGRID) [PMID 30948266]; NF2 (BioGRID) [PMID 36232890]; NFX1 (BioGRID) [PMID 31059266, 36232890]; NFXL1 (BioGRID) [PMID 36232890]; NGDN (BioGRID) [PMID 36232890]; NIBAN2 (BioGRID) [PMID 36232890]; NIFK (BioGRID) [PMID 29395067, 36232890]; NIP7 (BioGRID) [PMID 29395067]; NIPBL (BioGRID) [PMID 30948266]; NKRF (IntAct/BioGRID) [PMID 23125841, 29395067, 32296183]; NLE1 (BioGRID) [PMID 29395067]; NMNAT1 (IntAct/BioGRID) [PMID 28514442, 33961781]; NMT1 (BioGRID) [PMID 36232890]; NNT (BioGRID) [PMID 36232890]; NOB1 (BioGRID) [PMID 36232890]; NOC2L (BioGRID) [PMID 30948266]; NOC3L (BioGRID) [PMID 30948266]; NOC4L (BioGRID) [PMID 29395067, 30948266]; NOL10 (BioGRID) [PMID 30948266]; NOL11 (BioGRID) [PMID 29395067, 30948266, 36232890]; NOL12 (IntAct/BioGRID) [PMID 26186194, 28514442]; NOL7 (BioGRID) [PMID 29395067]; NOL8 (BioGRID) [PMID 36232890]; NOL9 (BioGRID) [PMID 30948266]; NOM1 (BioGRID) [PMID 36232890].
STAU1 interacts with NONO (BioGRID) [PMID 23125841]; NOP14 (BioGRID) [PMID 29395067]; NOP16 (BioGRID) [PMID 29395067]; NOP2 (BioGRID) [PMID 29395067, 33961781, 36232890]; NOP56 (BioGRID) [PMID 29395067, 30948266, 36232890]; NOP58 (BioGRID) [PMID 30948266, 36232890]; NOP9 (BioGRID) [PMID 30948266]; NOS1AP (BioGRID) [PMID 36232890]; NOSIP (BioGRID) [PMID 36232890]; NPAS2 (BioGRID) [PMID 30948266]; NPEPPS (BioGRID) [PMID 23125841]; NPM1 (BioGRID) [PMID 23125841, 30948266, 33961781]; NPM3 (BioGRID) [PMID 33961781]; NR4A1 (BioGRID) [PMID 33087562]; NRDC (BioGRID) [PMID 30948266]; NRDE2 (BioGRID) [PMID 36232890]; NSD2 (BioGRID) [PMID 30948266]; NSF (BioGRID) [PMID 23125841, 30948266]; NSFL1C (BioGRID) [PMID 36232890]; NSMCE3 (BioGRID) [PMID 36232890]; NSMCE4A (BioGRID) [PMID 36232890]; NSUN2 (BioGRID) [PMID 30948266]; NT5DC2 (BioGRID) [PMID 30948266]; NTMT1 (BioGRID) [PMID 35831314]; NTRK1 (BioGRID) [PMID 25921289].
STAU1 interacts with NUDC (BioGRID) [PMID 30948266]; NUDT19 (BioGRID) [PMID 29395067]; NUDT21 (BioGRID) [PMID 23125841, 36232890]; NUDT5 (BioGRID) [PMID 36232890]; NUFIP2 (BioGRID) [PMID 36232890]; NUMA1 (BioGRID) [PMID 30948266]; NUP155 (BioGRID) [PMID 23125841, 30948266]; NUP188 (BioGRID) [PMID 30948266]; NUP93 (BioGRID) [PMID 30948266]; NVL (BioGRID) [PMID 33961781]; NXF1 (BioGRID) [PMID 36232890]; NXT1 (IntAct/BioGRID) [PMID 25416956, 32296183]; NYNRIN (BioGRID) [PMID 29395067]; OASL (BioGRID) [PMID 33961781]; OAT (BioGRID) [PMID 23125841]; OCRL (BioGRID) [PMID 36232890]; OGT (BioGRID) [PMID 32994395]; OLA1 (BioGRID) [PMID 36232890]; OPA1 (BioGRID) [PMID 30948266]; OTUD4 (BioGRID) [PMID 36232890]; OTUD6B (BioGRID) [PMID 36059274]; OXSR1 (BioGRID) [PMID 36232890]; P2RY6 (IntAct/BioGRID) [PMID 30833792]; P4HB (BioGRID) [PMID 30948266]; PABPC1 (IntAct/BioGRID/HPRD) [PMID 15121898, 15303970, 23125841, 30948266, 36232890].
STAU1 interacts with PABPC4 (BioGRID) [PMID 23125841, 30948266, 36232890]; PABPC5 (BioGRID) [PMID 33961781]; PABPN1 (BioGRID/HPRD) [PMID 15121898, 23125841, 30948266]; PAF1 (BioGRID) [PMID 36232890]; PAICS (BIND) [PMID 15680326]; PAK2 (BioGRID) [PMID 36232890]; PAK4 (BioGRID) [PMID 36232890]; PALLD (BioGRID) [PMID 36232890]; PARP1 (BioGRID) [PMID 30948266, 35013556]; PARP4 (BioGRID) [PMID 36232890]; PATL1 (BioGRID) [PMID 36232890]; PAXIP1 (BioGRID) [PMID 22990118]; PCBP1 (BioGRID) [PMID 23125841, 27684187, 36232890]; PCBP2 (BioGRID) [PMID 36232890]; PCBP3 (BioGRID) [PMID 36232890]; PCCB (BioGRID) [PMID 36232890]; PCGF6 (BioGRID) [PMID 36232890]; PCLO (BioGRID) [PMID 30948266]; PCM1 (IntAct/BioGRID) [PMID 26638075]; PCMT1 (BioGRID) [PMID 36232890]; PCNP (BioGRID) [PMID 36232890]; PDAP1 (BioGRID) [PMID 36232890]; PDCD11 (BioGRID) [PMID 29395067]; PDCD5 (BioGRID) [PMID 36232890]; PDCD6IP (BioGRID) [PMID 30948266].
STAU1 interacts with PDE12 (BioGRID) [PMID 30948266]; PDHB (BioGRID) [PMID 23125841]; PDIA4 (BioGRID) [PMID 36232890]; PDLIM5 (BioGRID) [PMID 36232890]; PDLIM7 (BioGRID) [PMID 36232890]; PDZD8 (BioGRID) [PMID 35271311]; PEA15 (BioGRID) [PMID 36232890]; PEPD (BioGRID) [PMID 30948266]; PES1 (BioGRID) [PMID 30948266]; PFAS (BioGRID) [PMID 30948266]; PFDN2 (BioGRID) [PMID 36232890]; PFKL (BioGRID) [PMID 23125841, 30948266, 36232890]; PGAM1 (BioGRID) [PMID 36232890]; PHAF1 (BioGRID) [PMID 36232890]; PHB1 (BioGRID) [PMID 23125841, 27025967, 30948266]; PHB2 (BioGRID) [PMID 23125841]; PHF10 (BioGRID) [PMID 36232890]; PHF3 (BioGRID) [PMID 36232890]; PHF6 (BioGRID) [PMID 30948266]; PHGDH (BioGRID) [PMID 30948266]; PHIP (BioGRID) [PMID 30948266]; PHKA1 (BioGRID) [PMID 29395067]; PI4KA (BioGRID) [PMID 30948266]; PIK3C2A (BioGRID) [PMID 36232890]; PIK3R4 (BioGRID) [PMID 30948266].
STAU1 interacts with PIP4K2A (BioGRID) [PMID 36232890]; PIP5K1A (BioGRID) [PMID 36232890]; PKM (BioGRID) [PMID 23125841]; PKN2 (BioGRID) [PMID 36232890]; PLCG1 (BioGRID) [PMID 30948266]; PLEC (BioGRID) [PMID 36232890]; PLEKHA4 (BioGRID) [PMID 31091453]; PLEKHJ1 (BioGRID) [PMID 36232890]; PLEKHO1 (IntAct/BioGRID) [PMID 28514442]; PLIN3 (BioGRID) [PMID 36232890]; PLOD1 (BioGRID) [PMID 36232890]; PLRG1 (BioGRID) [PMID 36232890]; PLS3 (BioGRID) [PMID 23125841]; PLXNA1 (BioGRID) [PMID 30948266]; PML (BioGRID) [PMID 34795231]; PNMA8A (BioGRID) [PMID 33961781]; POGZ (BioGRID) [PMID 36232890]; POLA1 (BioGRID) [PMID 30948266, 36232890]; POLD1 (BioGRID) [PMID 30948266]; POLE (BioGRID) [PMID 30948266]; POLR1A (BioGRID) [PMID 30948266, 36232890]; POLR1B (BioGRID) [PMID 36232890]; POLR1D (BioGRID) [PMID 36232890]; POLR1F (BioGRID) [PMID 36232890]; POLR2B (BioGRID) [PMID 30948266].
STAU1 interacts with POLR2F (BioGRID) [PMID 36232890]; POLR2L (BioGRID) [PMID 36232890]; POLR3A (BioGRID) [PMID 30948266]; POLR3C (BioGRID) [PMID 36232890]; POLRMT (BioGRID) [PMID 30948266]; POU5F1 (BioGRID) [PMID 26687479]; PPA1 (BioGRID) [PMID 36232890]; PPAN (IntAct/BioGRID) [PMID 28514442, 29395067, 33961781]; PPAT (BioGRID) [PMID 30948266]; PPFIA1 (BioGRID) [PMID 36232890]; PPIB (BioGRID) [PMID 36232890]; PPIL1 (BioGRID) [PMID 36232890]; PPIL2 (BioGRID) [PMID 36232890]; PPIL4 (BioGRID) [PMID 30948266, 36232890]; PPP1CA (BIND/IntAct/BioGRID/HPRD) [PMID 12065664, 15231748, 15303970, 22321011, 30948266, 36232890]; PPP1CC (BioGRID) [PMID 23080069, 36232890]; PPP1R10 (BioGRID) [PMID 36232890]; PPP1R12A (BioGRID) [PMID 36232890]; PPP1R7 (IntAct) [PMID 15303970]; PPP1R9B (BioGRID) [PMID 36232890]; PPP2R1A (BioGRID) [PMID 30948266, 36232890]; PPP2R2A (BioGRID) [PMID 36232890]; PPP2R5D (BioGRID) [PMID 29395067]; PQBP1 (BioGRID) [PMID 36232890]; PRC1 (BioGRID) [PMID 36232890].
STAU1 interacts with PRDX6 (BioGRID) [PMID 23125841, 36232890]; PRIM1 (BioGRID) [PMID 30948266]; PRKAA1 (BioGRID) [PMID 36232890]; PRKAA2 (BioGRID) [PMID 30948266]; PRKCD (BioGRID) [PMID 30948266]; PRKCI (BioGRID) [PMID 30948266]; PRKDC (BioGRID) [PMID 23125841]; PRKN (BioGRID) [PMID 35256949]; PRKRA (IntAct/BioGRID) [PMID 23125841, 28514442, 29395067, 32296183, 33961781, 36232890]; PRMT1 (BioGRID) [PMID 30948266, 34728620]; PRMT3 (BioGRID) [PMID 30948266]; PRP4K (BioGRID) [PMID 29395067, 30948266]; PRPF19 (BioGRID) [PMID 30948266]; PRPF31 (BioGRID) [PMID 30948266, 36232890]; PRPF40A (BioGRID) [PMID 23125841]; PRPF8 (BioGRID) [PMID 23125841, 30948266, 36232890]; PRR11 (IntAct/BioGRID) [PMID 26186194, 28514442, 33961781, 36232890]; PRRC2A (BioGRID) [PMID 36232890]; PRRC2B (BioGRID) [PMID 36232890]; PRRC2C (BioGRID) [PMID 36232890]; PSIP1 (BioGRID) [PMID 30948266]; PSMC1 (BioGRID) [PMID 30948266]; PSMC6 (BioGRID) [PMID 23125841, 36232890]; PSMD1 (BioGRID) [PMID 30948266]; PSMD2 (BioGRID) [PMID 23125841, 30948266].
STAU1 interacts with PSMD3 (BioGRID) [PMID 23125841, 30948266]; PSMD6 (BioGRID) [PMID 36232890]; PSPC1 (BioGRID) [PMID 35271311]; PSTPIP2 (BioGRID) [PMID 36232890]; PTBP1 (BioGRID) [PMID 30948266]; PTBP3 (BioGRID) [PMID 33961781, 36232890]; PTCD3 (BioGRID) [PMID 23125841, 30948266]; PTDSS1 (BioGRID) [PMID 23125841]; PTK2 (BioGRID) [PMID 36232890]; PTPN11 (BioGRID) [PMID 30948266]; PTPN13 (BioGRID) [PMID 36232890]; PUF60 (BioGRID) [PMID 30948266]; PUM1 (BioGRID) [PMID 36232890]; PUM2 (BioGRID) [PMID 36232890]; PUM3 (IntAct/BioGRID) [PMID 28514442, 29395067, 30948266, 33961781]; PURA (HPRD) [PMID 12147688]; PURG (BioGRID) [PMID 33961781]; PWP1 (BioGRID) [PMID 29395067, 30948266]; PWP2 (BioGRID) [PMID 29395067, 30948266]; PXN (BioGRID) [PMID 36232890]; PYGL (BioGRID) [PMID 23125841]; PYM1 (BioGRID) [PMID 36232890]; QARS1 (BioGRID) [PMID 23125841, 36232890]; R3HDM1 (BioGRID) [PMID 36232890]; RAB10 (BioGRID) [PMID 23125841].
STAU1 interacts with RAB11A (IntAct/BioGRID) [PMID 29568061]; RAB34 (BioGRID) [PMID 36232890]; RAB3B (BioGRID) [PMID 36232890]; RAB3GAP2 (BioGRID) [PMID 30948266]; RAB5C (BioGRID) [PMID 23125841]; RAB8A (BioGRID) [PMID 23125841]; RAB9A (IntAct/BioGRID) [PMID 29568061]; RAC1 (IntAct/HPRD) [PMID 15121898]; RACGAP1 (BioGRID) [PMID 30948266, 36232890]; RACK1 (BioGRID) [PMID 23125841, 35271311, 36232890]; RAD50 (BioGRID) [PMID 30948266]; RAF1 (BioGRID) [PMID 36244648]; RALY (IntAct/BioGRID) [PMID 28514442, 33961781]; RAN (BioGRID) [PMID 23125841, 30948266]; RANBP2 (BioGRID) [PMID 36232890]; RANGAP1 (BioGRID) [PMID 36232890]; RARA (BioGRID) [PMID 23125841, 30948266, 33961781]; RARS1 (BioGRID) [PMID 23125841]; RASA1 (HPRD) [PMID 15121898]; RAVER1 (BioGRID) [PMID 23125841, 36232890]; RBBP5 (BioGRID) [PMID 30948266]; RBM14 (BioGRID) [PMID 30948266, 35271311, 36232890]; RBM15 (BioGRID) [PMID 30948266]; RBM17 (BioGRID) [PMID 36232890]; RBM19 (BioGRID) [PMID 36232890].
STAU1 interacts with RBM22 (BioGRID) [PMID 36232890]; RBM25 (BioGRID) [PMID 30948266]; RBM27 (BioGRID) [PMID 36232890]; RBM28 (IntAct/BioGRID) [PMID 28514442, 29395067, 33961781]; RBM33 (BioGRID) [PMID 36232890]; RBM34 (IntAct/BioGRID) [PMID 28514442, 29395067, 30948266, 33961781]; RBM39 (BioGRID) [PMID 28302793, 30948266, 35271311]; RBM4 (BioGRID) [PMID 30948266, 36232890]; RBM42 (BioGRID) [PMID 35271311]; RBM4B (IntAct/BioGRID) [PMID 26186194, 28514442, 33961781]; RBM8A (BioGRID) [PMID 35271311]; RBMS1 (BioGRID) [PMID 36232890]; RBMS2 (BioGRID) [PMID 33961781, 36232890]; RBMS3 (BioGRID) [PMID 36232890]; RBMX (BioGRID) [PMID 23125841, 30948266]; RBPJ (BioGRID) [PMID 30948266]; RC3H1 (BioGRID) [PMID 26170170, 36232890]; RC3H2 (BioGRID) [PMID 36232890]; RCC2 (BioGRID) [PMID 30948266]; RCL1 (BioGRID) [PMID 29395067]; RDX (BioGRID) [PMID 30948266]; RECQL (BioGRID) [PMID 30948266, 36232890]; RECQL4 (BioGRID) [PMID 29229926, 34921745]; RET (BioGRID) [PMID 26638075]; REXO4 (BioGRID) [PMID 30948266, 33961781, 36232890].
STAU1 interacts with RGS22 (BioGRID) [PMID 30948266]; RIF1 (BioGRID) [PMID 30948266]; RIOK1 (BioGRID) [PMID 30948266]; RIOX2 (BioGRID) [PMID 36232890]; RMDN1 (BioGRID) [PMID 35831314]; RNF113A (BioGRID) [PMID 35819319]; RNF151 (BioGRID) [PMID 33961781]; RNF2 (BioGRID) [PMID 36232890]; RNF20 (BioGRID) [PMID 23125841]; RNF214 (BioGRID) [PMID 36232890]; ROCK2 (IntAct/HPRD) [PMID 15121898]; RPA1 (BioGRID) [PMID 35831314]; RPAP3 (BioGRID) [PMID 36232890]; RPF1 (BioGRID) [PMID 29395067]; RPF2 (BioGRID) [PMID 29395067, 30948266]; RPL10 (IntAct/BioGRID) [PMID 15303970, 23125841]; RPL10A (BioGRID) [PMID 29395067, 30948266, 33961781]; RPL11 (BioGRID) [PMID 30948266, 33961781, 35271311]; RPL12 (BioGRID) [PMID 36232890]; RPL13 (BioGRID) [PMID 23125841, 30948266, 33961781]; RPL13A (BioGRID) [PMID 30948266, 33961781]; RPL14 (IntAct/BioGRID) [PMID 15303970, 23125841, 26186194, 28514442, 30948266, 33961781]; RPL15 (IntAct/BioGRID) [PMID 15303970, 30948266, 33961781]; RPL17 (BioGRID) [PMID 23125841, 30948266, 33961781, 36232890]; RPL18 (BioGRID) [PMID 23125841].
STAU1 interacts with RPL18A (IntAct/BioGRID) [PMID 28514442, 33961781]; RPL19 (BioGRID) [PMID 23125841, 33961781]; RPL21 (IntAct/BioGRID) [PMID 15303970, 30948266, 36232890]; RPL22 (BioGRID) [PMID 30948266, 33961781, 36232890]; RPL22L1 (BioGRID) [PMID 36232890]; RPL23A (BioGRID) [PMID 33961781]; RPL23AP32 (BioGRID) [PMID 33961781]; RPL24 (BioGRID) [PMID 23125841, 30948266]; RPL26 (BioGRID) [PMID 33961781]; RPL26L1 (IntAct/BioGRID) [PMID 28514442, 30948266, 33961781]; RPL27 (BioGRID) [PMID 30948266]; RPL27A (BioGRID) [PMID 30948266, 36232890]; RPL28 (IntAct/BioGRID/HPRD) [PMID 15121898, 33961781]; RPL29 (BioGRID) [PMID 23125841]; RPL3 (BioGRID) [PMID 23125841, 30948266, 33961781]; RPL30 (IntAct/BioGRID) [PMID 28514442, 29395067, 33961781]; RPL31 (BioGRID) [PMID 30948266, 33961781]; RPL32 (BioGRID) [PMID 30948266]; RPL34 (BioGRID) [PMID 30948266]; RPL35 (BioGRID) [PMID 30948266, 33961781]; RPL35A (BioGRID) [PMID 30948266]; RPL36 (BioGRID) [PMID 30948266, 33961781, 36232890]; RPL36A (BioGRID) [PMID 30948266]; RPL36AL (BioGRID) [PMID 33961781]; RPL37A (IntAct/BioGRID) [PMID 28514442, 33961781].
STAU1 interacts with RPL38 (BioGRID) [PMID 30948266]; RPL4 (BioGRID) [PMID 23125841, 30948266, 33961781]; RPL5 (BioGRID) [PMID 23125841, 30948266, 35271311, 36232890]; RPL6 (IntAct/BioGRID/HPRD) [PMID 15121898, 15303970, 23125841, 30948266]; RPL7 (BioGRID) [PMID 23125841, 30948266]; RPL7A (IntAct/BioGRID/HPRD) [PMID 15303970, 23125841, 33961781]; RPL7L1 (BioGRID) [PMID 29395067]; RPL8 (IntAct/BioGRID) [PMID 23125841, 26186194, 28514442, 33961781]; RPL9 (BioGRID) [PMID 23125841, 36232890]; RPL9P7 (BioGRID) [PMID 23125841, 36232890]; RPL9P8 (BioGRID) [PMID 23125841, 36232890]; RPLP0 (IntAct/BioGRID/HPRD) [PMID 15121898, 15303970, 23125841, 29395067, 33961781]; RPLP2 (BioGRID) [PMID 30948266]; RPN1 (BioGRID) [PMID 23125841, 30948266]; RPN2 (BioGRID) [PMID 36168628, 36232890]; RPP30 (BioGRID) [PMID 36232890]; RPP38 (BioGRID) [PMID 36232890]; RPS10 (BioGRID) [PMID 33961781]; RPS11 (BioGRID) [PMID 30948266]; RPS12 (BioGRID) [PMID 30948266, 36232890]; RPS13 (BioGRID) [PMID 30948266]; RPS14 (IntAct/BioGRID) [PMID 28514442, 33961781]; RPS15A (BioGRID) [PMID 36232890]; RPS16 (BioGRID) [PMID 35271311]; RPS17 (BioGRID) [PMID 36232890].
STAU1 interacts with RPS18 (BioGRID) [PMID 30948266]; RPS19 (BioGRID) [PMID 33961781]; RPS2 (IntAct/BioGRID) [PMID 15303970, 23125841, 26186194, 33961781]; RPS23 (BioGRID) [PMID 30948266]; RPS25 (BioGRID) [PMID 36232890]; RPS26P11 (BioGRID) [PMID 30948266]; RPS27 (BioGRID) [PMID 30948266]; RPS27A (BioGRID) [PMID 36232890]; RPS27L (BioGRID) [PMID 36232890]; RPS3 (BioGRID) [PMID 23125841, 33961781]; RPS3A (IntAct/BioGRID) [PMID 15303970, 30948266, 33961781]; RPS4X (IntAct/BioGRID) [PMID 15121898, 23125841, 30948266]; RPS6 (IntAct/BioGRID/HPRD) [PMID 15121898, 15303970, 23125841, 24906885, 29568061, 33961781 and 1 more]; RPS8 (IntAct/BioGRID) [PMID 15303970, 23125841, 33961781]; RPS9 (BioGRID) [PMID 23125841, 30948266, 33961781]; RPSA (BioGRID) [PMID 36232890]; RRAGA (BioGRID) [PMID 23125841]; RRBP1 (BioGRID) [PMID 30948266, 36232890]; RRN3 (BioGRID) [PMID 36232890]; RRP1 (BioGRID) [PMID 29395067, 30948266]; RRP1B (IntAct/BioGRID) [PMID 19710015, 29395067]; RRP8 (IntAct/BioGRID) [PMID 28514442, 29395067, 33961781]; RRP9 (BioGRID) [PMID 29395067]; RRS1 (IntAct/BioGRID) [PMID 28514442, 29395067, 30948266, 33961781, 36232890]; RSL1D1 (BioGRID) [PMID 29395067, 33961781, 36232890].
STAU1 interacts with RSU1 (BioGRID) [PMID 36232890]; RTCB (BioGRID) [PMID 30948266]; RTN4 (BioGRID) [PMID 36232890]; RUVBL1 (BioGRID) [PMID 30948266, 36232890]; RUVBL2 (BioGRID) [PMID 36232890]; SACM1L (BioGRID) [PMID 30948266]; SAFB (BioGRID) [PMID 23125841]; SAFB2 (BioGRID) [PMID 30948266]; SARS1 (BioGRID) [PMID 33961781, 36232890]; SART1 (BioGRID) [PMID 23125841, 36232890]; SBDS (BioGRID) [PMID 36232890]; SBF1 (BioGRID) [PMID 36232890]; SBNO1 (BioGRID) [PMID 30948266]; SCAF1 (BioGRID) [PMID 30948266]; SCCPDH (BioGRID) [PMID 36232890]; SCFD1 (BioGRID) [PMID 23125841, 30948266]; SCLT1 (IntAct/BioGRID) [PMID 26638075]; SCML2 (BioGRID) [PMID 36232890]; SCRIB (IntAct) [PMID 23853584]; SDAD1 (BioGRID) [PMID 30948266]; SEC23A (BioGRID) [PMID 30948266]; SEC31A (BioGRID) [PMID 36232890]; SEC61A1 (BioGRID) [PMID 23125841, 30948266]; SECISBP2 (BioGRID) [PMID 29395067, 36232890]; SEPTIN11 (BioGRID) [PMID 36232890].
STAU1 interacts with SEPTIN2 (BioGRID) [PMID 36232890]; SEPTIN8 (BioGRID) [PMID 36232890]; SEPTIN9 (BioGRID) [PMID 36232890]; SERBP1 (BioGRID) [PMID 30948266, 36232890]; SERPINB2 (BioGRID) [PMID 36232890]; SERPINH1 (BioGRID) [PMID 23125841]; SF1 (BioGRID) [PMID 36232890]; SF3A3 (BioGRID) [PMID 30948266]; SF3B1 (BioGRID) [PMID 23125841]; SF3B2 (BioGRID) [PMID 23125841]; SF3B3 (BioGRID) [PMID 36232890]; SF3B4 (BioGRID) [PMID 23125841, 36232890]; SFPQ (BioGRID) [PMID 23125841]; SFXN1 (BioGRID) [PMID 23125841, 36232890]; SFXN3 (BioGRID) [PMID 36232890]; SH3GL1 (BioGRID) [PMID 36232890]; SH3PXD2A (BioGRID) [PMID 36232890]; SH3PXD2B (BioGRID) [PMID 36232890]; SIRT6 (BioGRID) [PMID 34244565]; SIRT7 (BioGRID) [PMID 22586326]; SKIC2 (BioGRID) [PMID 30948266]; SKIC3 (BioGRID) [PMID 30948266]; SKP1 (BioGRID) [PMID 36232890]; SLC15A3 (IntAct/BioGRID) [PMID 30833792]; SLC16A1 (BioGRID) [PMID 30948266].
STAU1 interacts with SLC25A11 (BioGRID) [PMID 23125841, 36232890]; SLC25A3 (BioGRID) [PMID 30948266]; SLC25A5 (BioGRID) [PMID 23125841, 30948266]; SLC27A4 (BioGRID) [PMID 30948266]; SLC2A1 (BioGRID) [PMID 30948266]; SLC38A1 (BioGRID) [PMID 30948266]; SLIT2 (BioGRID) [PMID 36232890]; SLK (BioGRID) [PMID 30948266, 36232890]; SMAP2 (BioGRID) [PMID 36232890]; SMARCA1 (BioGRID) [PMID 30948266]; SMARCA4 (BioGRID) [PMID 30948266]; SMARCA5 (BioGRID) [PMID 30948266]; SMARCC1 (BioGRID) [PMID 30948266, 36232890]; SMARCD2 (BioGRID) [PMID 36232890]; SMC1A (BioGRID) [PMID 23125841, 30948266]; SMC2 (BioGRID) [PMID 30948266]; SMC3 (BioGRID) [PMID 30948266]; SMC4 (BioGRID) [PMID 30948266]; SMC5 (BioGRID) [PMID 36232890]; SMC6 (BioGRID) [PMID 36232890]; SMCHD1 (BioGRID) [PMID 30948266]; SMG5 (BioGRID) [PMID 29395067, 36232890]; SMG7 (BioGRID) [PMID 29395067, 36232890]; SMG9 (BioGRID) [PMID 36232890]; SND1 (BioGRID) [PMID 30948266, 36232890].
STAU1 interacts with SNF8 (IntAct) [PMID 22978549]; SNRNP200 (BioGRID) [PMID 23125841, 30948266]; SNRNP70 (BioGRID) [PMID 29802200]; SNRPA (BioGRID) [PMID 35271311]; SNRPB (BioGRID) [PMID 35271311]; SNRPC (BioGRID) [PMID 35271311]; SNRPD1 (BioGRID) [PMID 36232890]; SNRPD2 (BioGRID) [PMID 30948266]; SNW1 (BioGRID) [PMID 36232890]; SNX18 (BioGRID) [PMID 36232890]; SNX9 (BioGRID) [PMID 36232890]; SOAT1 (BioGRID) [PMID 30948266]; SON (BioGRID) [PMID 36232890]; SOX15 (IntAct/BioGRID) [PMID 35140242]; SOX2 (BioGRID) [PMID 21280222, 34732716]; SP7 (IntAct/BioGRID) [PMID 35140242]; SPART (BioGRID) [PMID 36232890]; SPATA18 (BioGRID) [PMID 30948266]; SPATS2 (BioGRID) [PMID 36232890]; SPATS2L (BioGRID) [PMID 36232890]; SPECC1L (BioGRID) [PMID 36232890]; SPEN (BioGRID) [PMID 36232890]; SPHK1 (IntAct) [PMID 25216046]; SPOUT1 (BioGRID) [PMID 36232890]; SPP1 (BioGRID) [PMID 22779921].
STAU1 interacts with SPRTN (BioGRID) [PMID 23254330]; SPTAN1 (BioGRID) [PMID 23125841, 30948266, 36232890]; SQSTM1 (BioGRID) [PMID 36232890]; SREK1 (BioGRID) [PMID 30948266]; SRGAP2 (BioGRID) [PMID 36232890]; SRP14 (BioGRID) [PMID 33961781]; SRP19 (BioGRID) [PMID 35271311]; SRP54 (BioGRID) [PMID 36232890]; SRP68 (BioGRID) [PMID 23125841, 30948266, 35271311, 36232890]; SRP72 (BioGRID) [PMID 23125841, 35271311]; SRP9 (BioGRID) [PMID 35271311]; SRPK1 (IntAct/BioGRID) [PMID 23602568]; SRPK2 (IntAct/BioGRID) [PMID 32707033]; SRPK3 (IntAct/BioGRID) [PMID 23602568, 33961781]; SRPRA (BioGRID) [PMID 36232890]; SRPRB (BioGRID) [PMID 23125841, 36232890]; SRRM1 (BioGRID) [PMID 29395067]; SRRT (BioGRID) [PMID 30948266]; SRSF1 (BioGRID) [PMID 23125841, 33961781]; SRSF10 (BioGRID) [PMID 23125841]; SRSF3 (BioGRID) [PMID 30948266]; SRSF4 (BioGRID) [PMID 23125841]; SRSF5 (BioGRID) [PMID 33961781]; SRSF6 (BioGRID) [PMID 30948266, 33961781]; SRSF7 (BioGRID) [PMID 23125841, 30948266].
STAU1 interacts with SSB (BioGRID) [PMID 30948266, 35271311]; STAG2 (BioGRID) [PMID 30948266]; STAT1 (BioGRID) [PMID 30948266]; STAU2 (IntAct/BioGRID) [PMID 28514442, 29395067, 33961781, 36232890]; STIM1 (BioGRID) [PMID 36232890]; STIP1 (BioGRID) [PMID 30948266, 33239621]; STK3 (BioGRID) [PMID 36232890]; STMN1 (BioGRID) [PMID 36232890]; STRAP (BioGRID) [PMID 36232890]; STRBP (IntAct/BioGRID) [PMID 32296183, 36232890]; STT3B (BioGRID) [PMID 30948266, 36232890]; STXBP3 (BioGRID) [PMID 30948266]; SUGP2 (BioGRID) [PMID 36232890]; SUPT16H (BioGRID) [PMID 30948266]; SURF4 (BioGRID) [PMID 30948266]; SURF6 (BioGRID) [PMID 33961781]; SWAP70 (BioGRID) [PMID 36232890]; SWSAP1 (IntAct) [PMID 31665741]; SYAP1 (BioGRID) [PMID 36232890]; SYNCRIP (BioGRID) [PMID 23125841, 29395067, 30948266, 35831314]; SYNE1 (BioGRID) [PMID 30948266]; SYNE2 (BioGRID) [PMID 30948266]; SYNJ2 (BioGRID) [PMID 36232890]; SYNRG (BioGRID) [PMID 36232890]; SYTL4 (BioGRID) [PMID 36232890].
STAU1 interacts with TADA2B (BioGRID) [PMID 36232890]; TADA3 (BioGRID) [PMID 36232890]; TAF1A (BioGRID) [PMID 36232890]; TAF1B (BioGRID) [PMID 36232890]; TAF1C (BioGRID) [PMID 36232890]; TAF1D (BioGRID) [PMID 36232890]; TAF2 (BioGRID) [PMID 36232890]; TAF5L (BioGRID) [PMID 30948266]; TAF7 (BioGRID) [PMID 36232890]; TAGLN (BioGRID) [PMID 36232890]; TAGLN2 (BioGRID) [PMID 36232890]; TARBP2 (IntAct/BioGRID) [PMID 28514442, 29395067]; TARDBP (BioGRID) [PMID 20020773, 23125841]; TARS2 (BioGRID) [PMID 30948266]; TAX1BP3 (BioGRID) [PMID 23395680]; TBC1D15 (BioGRID) [PMID 30948266]; TBK1 (BioGRID) [PMID 30948266]; TBL3 (BioGRID) [PMID 29395067, 30948266]; TBRG1 (BioGRID) [PMID 36232890]; TBRG4 (BioGRID) [PMID 30948266]; TCEA1 (BioGRID) [PMID 36232890]; TCP1 (BioGRID) [PMID 23125841]; TDP2 (BioGRID) [PMID 36232890]; TDRD3 (BioGRID) [PMID 29395067, 36232890]; TECR (BioGRID) [PMID 36232890].
STAU1 interacts with TENT4B (BioGRID) [PMID 30948266]; TFAP2A (BioGRID) [PMID 36232890]; TFCP2 (BioGRID) [PMID 30948266, 36232890]; TFRC (BioGRID) [PMID 30948266]; THADA (BioGRID) [PMID 30948266]; THOC1 (BioGRID) [PMID 36232890]; THOC2 (BioGRID) [PMID 23125841, 30948266]; THOC5 (BioGRID) [PMID 36232890]; THOC6 (BioGRID) [PMID 36232890]; THRAP3 (BioGRID) [PMID 30948266, 36232890]; THUMPD3 (BioGRID) [PMID 30948266]; TINCR (BioGRID) [PMID 23201690]; TIPARP (BioGRID) [PMID 35439318]; TJP1 (BioGRID) [PMID 36232890]; TJP2 (BioGRID) [PMID 36232890]; TKT (BioGRID) [PMID 36232890]; TLK2 (BioGRID) [PMID 36232890]; TLN1 (BioGRID) [PMID 30948266, 36232890]; TM9SF3 (BioGRID) [PMID 30948266]; TMCO1 (BioGRID) [PMID 36232890]; TMEM131 (BioGRID) [PMID 36232890]; TMEM201 (BioGRID) [PMID 30948266]; TMEM33 (BioGRID) [PMID 36232890]; TNPO1 (BioGRID) [PMID 30948266, 36232890]; TNRC6A (BioGRID) [PMID 36232890].
STAU1 interacts with TNRC6B (BioGRID) [PMID 36232890]; TNS3 (BioGRID) [PMID 36232890]; TOE1 (BioGRID) [PMID 30948266]; TOMM70 (BioGRID) [PMID 23125841, 30948266]; TOP1 (BioGRID) [PMID 30948266, 35271311, 36232890]; TOP2A (BioGRID) [PMID 30948266, 35271311]; TOP2B (BioGRID) [PMID 30948266, 36232890]; TOP3B (BioGRID) [PMID 29395067, 36232890]; TPD52L2 (BioGRID) [PMID 36232890]; TPM1 (BioGRID) [PMID 36232890]; TPR (BioGRID) [PMID 23125841, 30948266]; TRA2A (BioGRID) [PMID 30948266]; TRAF2 (BioGRID) [PMID 30948266]; TRAP1 (BioGRID) [PMID 36232890]; TRIM14 (BioGRID) [PMID 29053956]; TRIM24 (BioGRID) [PMID 35803934]; TRIM25 (IntAct/BioGRID) [PMID 20064372, 22810585, 23722113, 23853584, 28169297, 30948266 and 1 more]; TRIM27 (BioGRID) [PMID 36232890]; TRIM28 (BioGRID) [PMID 23125841, 29955894, 30948266]; TRIM31 (BioGRID) [PMID 34650049]; TRIM37 (BioGRID) [PMID 32908313]; TRIM67 (BioGRID) [PMID 36215168]; TRIOBP (BioGRID) [PMID 36232890]; TRIP12 (BioGRID) [PMID 36232890]; TRIP4 (BioGRID) [PMID 29395067, 36232890].
STAU1 interacts with TRIP6 (BioGRID) [PMID 36232890]; TRIR (BioGRID) [PMID 36232890]; TRMT6 (BioGRID) [PMID 30948266]; TRPC1 (BioGRID) [PMID 30948266]; TRPM6 (BioGRID) [PMID 30948266]; TSPYL5 (IntAct/BioGRID) [PMID 34591612]; TSR1 (BioGRID) [PMID 30948266]; TTC3 (BioGRID) [PMID 36232890]; TTK (BioGRID) [PMID 36232890]; TTLL12 (BioGRID) [PMID 30948266]; TUBA1A (IntAct/BioGRID) [PMID 15121898, 15303970, 23125841]; TUBA1C (BioGRID) [PMID 30948266]; TUBA4A (BioGRID) [PMID 23125841]; TUBB (IntAct/BioGRID/HPRD) [PMID 10022909, 15121898, 23125841]; TUBB3 (IntAct/BioGRID) [PMID 15303970]; TUBB4A (HPRD) [PMID 15121898]; TUT4 (BioGRID) [PMID 36232890]; TXLNA (BioGRID) [PMID 36232890]; TXLNG (BioGRID) [PMID 36232890]; U2AF2 (BioGRID) [PMID 30948266, 36232890]; UACA (BioGRID) [PMID 36232890]; UBA1 (BioGRID) [PMID 36232890]; UBA6 (BioGRID) [PMID 30948266]; UBAP2 (BioGRID) [PMID 36232890]; UBAP2L (BioGRID) [PMID 36232890].
STAU1 interacts with UBE2D3 (IntAct/BioGRID) [PMID 21900206]; UBE2O (BioGRID) [PMID 30948266]; UBE4B (BioGRID) [PMID 35831314]; UBN2 (BioGRID) [PMID 36232890]; UBR4 (BioGRID) [PMID 30948266]; UBTF (BioGRID) [PMID 30948266]; UFL1 (BioGRID) [PMID 30948266, 32807901]; UGDH (BioGRID) [PMID 36232890]; UGGT1 (BioGRID) [PMID 30948266]; UHRF1 (BioGRID) [PMID 30948266]; UNC45A (BioGRID) [PMID 30948266]; UNK (BioGRID) [PMID 36232890]; UPF1 (BIND/IntAct/BioGRID/HPRD) [PMID 15680326, 16186820, 23125841, 23722113, 24778252, 28514442 and 4 more]; UPF2 (BioGRID) [PMID 36232890]; UPF3B (BioGRID) [PMID 23125841, 30948266]; UQCRC1 (BioGRID) [PMID 30948266]; UQCRC2 (BioGRID) [PMID 36232890]; URB1 (BioGRID) [PMID 30948266, 36232890]; URB2 (BioGRID) [PMID 30948266]; USP10 (BioGRID) [PMID 36232890]; USP16 (BioGRID) [PMID 36232890]; USP36 (BioGRID) [PMID 30948266, 36232890]; USP39 (BioGRID) [PMID 30948266]; USP7 (BioGRID) [PMID 36243803]; USP9X (BioGRID) [PMID 30948266].
STAU1 interacts with UTP11 (BioGRID) [PMID 29395067]; UTP14A (BioGRID) [PMID 36232890]; UTP15 (BioGRID) [PMID 29395067, 30948266]; UTP18 (BioGRID) [PMID 29395067]; UTP20 (BioGRID) [PMID 30948266]; UTP23 (BioGRID) [PMID 33961781]; UTP3 (BioGRID) [PMID 30948266]; UTP4 (BioGRID) [PMID 29395067, 30948266, 36232890]; UTP6 (BioGRID) [PMID 29395067]; VARS1 (BioGRID) [PMID 23125841, 30948266, 36232890]; VCL (BioGRID) [PMID 36232890]; VIM (BioGRID) [PMID 23125841]; VPS13C (BioGRID) [PMID 30948266]; VPS33B (BioGRID) [PMID 30948266]; WAPL (BioGRID) [PMID 30948266]; WARS1 (BioGRID) [PMID 36232890]; WASHC2A (BioGRID) [PMID 36232890]; WASL (BioGRID) [PMID 36232890]; WDR12 (BioGRID) [PMID 29395067]; WDR3 (BioGRID) [PMID 29395067]; WDR36 (BioGRID) [PMID 29395067, 30948266]; WDR43 (BioGRID) [PMID 29395067, 30948266]; WDR46 (BioGRID) [PMID 28514442, 29395067, 33961781, 36232890]; WDR48 (BioGRID) [PMID 36232890]; WDR5 (BioGRID) [PMID 33022573].
STAU1 interacts with WDR6 (BioGRID) [PMID 30948266, 36232890]; WDR74 (BioGRID) [PMID 29395067]; WDR75 (BioGRID) [PMID 29395067]; WDR77 (BioGRID) [PMID 28977470, 36232890]; WDR82 (BioGRID) [PMID 36232890]; WDR83 (BioGRID) [PMID 36232890]; WIZ (BioGRID) [PMID 36232890]; WWP2 (BioGRID) [PMID 31048545]; XAB2 (BioGRID) [PMID 36232890]; XPC (IntAct/BioGRID) [PMID 34591642, 36232890]; XPO1 (BioGRID) [PMID 23125841, 30948266]; XPOT (BioGRID) [PMID 30948266]; XRCC5 (BioGRID) [PMID 30948266]; XRN1 (BioGRID) [PMID 36232890]; YBX1 (IntAct/BioGRID) [PMID 23125841, 23986595, 25497084, 35831314]; YBX2 (BioGRID) [PMID 33961781]; YBX3 (BioGRID) [PMID 36232890]; YLPM1 (BioGRID) [PMID 36232890]; YTHDC2 (BioGRID) [PMID 29395067, 30948266, 36232890]; YTHDF1 (BioGRID) [PMID 36232890]; YTHDF2 (BioGRID) [PMID 29395067, 36232890]; YTHDF3 (BioGRID) [PMID 36232890]; YWHAQ (BioGRID) [PMID 23125841]; YWHAZ (BioGRID) [PMID 23125841]; ZBTB18 (IntAct) [PMID 35800763].
STAU1 interacts with ZBTB2 (BioGRID) [PMID 33301849]; ZBTB38 (BioGRID) [PMID 26186194]; ZBTB47 (BioGRID) [PMID 33961781]; ZC3H10 (BioGRID) [PMID 33961781]; ZC3H14 (BioGRID) [PMID 36232890]; ZC3H15 (BioGRID) [PMID 23125841, 30948266, 36232890]; ZC3H18 (BioGRID) [PMID 29298432]; ZC3H3 (BioGRID) [PMID 33961781]; ZC3H4 (BioGRID) [PMID 36232890]; ZC3H7A (BioGRID) [PMID 29395067, 36232890]; ZC3HAV1 (IntAct/BioGRID) [PMID 28514442, 30948266, 33961781, 36232890]; ZCCHC3 (BioGRID) [PMID 36232890]; ZFC3H1 (BioGRID) [PMID 36232890]; ZFP91 (BioGRID) [PMID 36232890]; ZFR (BioGRID) [PMID 23125841, 30948266, 36232890]; ZFYVE1 (BioGRID) [PMID 36232890]; ZMAT2 (BioGRID) [PMID 36232890]; ZMAT3 (IntAct/BioGRID) [PMID 25416956]; ZMYM1 (BioGRID) [PMID 36232890]; ZNF207 (BioGRID) [PMID 30948266]; ZNF24 (BioGRID) [PMID 36232890]; ZNF281 (BioGRID) [PMID 36232890]; ZNF292 (BioGRID) [PMID 36232890]; ZNF330 (BioGRID) [PMID 36232890]; ZNF346 (BioGRID) [PMID 33961781, 36232890].
STAU1 interacts with ZNF467 (BioGRID) [PMID 33961781]; ZNF48 (BioGRID) [PMID 33961781]; ZNF512 (IntAct/BioGRID) [PMID 28514442, 30948266, 33961781, 36232890]; ZNF574 (BioGRID) [PMID 33961781]; ZNF598 (BioGRID) [PMID 29395067, 36232890]; ZNF609 (BioGRID) [PMID 36232890]; ZNF622 (BioGRID) [PMID 24778252, 36232890]; ZNF629 (BioGRID) [PMID 36232890]; ZNF668 (BioGRID) [PMID 33961781]; ZNF703 (BioGRID) [PMID 36232890]; ZNF768 (BioGRID) [PMID 30948266]; ZRANB1 (BioGRID) [PMID 35944360]; ZYX (BioGRID) [PMID 36232890].
STAU1 is in a complex with DHX9 (CORUM) [PMID 19029303]; ELAVL1 (CORUM) [PMID 19029303]; HNRNPU (CORUM) [PMID 19029303]; IGF2BP1 (CORUM) [PMID 19029303]; RPL26 (CORUM) [PMID 19029303]; RPS6 (CORUM) [PMID 19029303]; SYNCRIP (CORUM) [PMID 19029303]; YBX1 (CORUM) [PMID 19029303].